# Monocyte, Lung, Lung Cancer

Organism: Homo sapiens
Source: CellMarker 2.0
Tissue: Lung
Condition: Lung Cancer

Marker genes (1):
- CD68 (CD68 molecule): experiment (PMID 31915129)

Cell Ontology: CL:0000576
Papers: Computational Staining of Pathology Images to Study the Tumor Microenvironment in Lung Cancer. Cancer research 2020 (PMID 31915129)
